PAX8 (paired box 8)
Homo sapiens, ChEA3 tissue library, brain

Content: genes co-expressed with the factor in samples of this tissue

Co-expressed genes (300):
IGFN1, LRRC15, FIBCD1, LIF, MYH9, ALPK2, LAMC1, FOSL2, COL1A1, LCN9, GJB2, CXCL12, OR4F2P, STEAP3, ADAMTS15, KIRREL1, AGRN, RP11-430G17.1, ACTA2, AMTN, LOXL2, FLNA, ANKRD52, AF038458.4, ITGB3,
ITGB1, PDGFB, SLC6A5, RTL3, GALNT2, PAX2, PTK7, ACTN1, PDLIM7, LOX, CCDC9B, ROBO3, FBN1, CLEC2A, ADAMTS10, CARD10, CD70, S100A11, NKX1-1, CALD1, RP11-529A4.4, SELENON, FN1, BDKRB2, NIBAN1,
AC093724.2, CCL2, CLIC4, ITGA3, DUX4L9, TLN1, MYOF, TRAF6P1, SH3BP4, DPYSL3, P3H2, ADAM19, CAP1, PLXNB2, PLAU, COL4A2, EIF4G2, KISS1, ARSI, DCBLD2, LOXL1, COL8A2, LHX1, PIEZO1, LAMB1,
TAGLN, TRAM2, RP11-63A23.2, MCC, HEG1, COL18A1, RUNX2, MAB21L2, DCP1A, TRPA1, FLNC, PTPRM, ITGA11, NT5DC3, SSC5D, HSPG2, CAPN2, NNAT, DLG1, NRP2, C1QL4, LOXL4, FSTL1, IER3, UBE2H,
ECE1, NDST1, UBA1, TPM1, AC009237.17, AC009238.7, SKOR2, TTYH3, RP11-164H5.1, ADAM12, SCARF2, TSSK5P, CACNA1H, MT1L, TPM4, PLXNA3, CD200R1L, WDR1, CREB3L1, TGFB1I1, TNFRSF12A, SLC7A5, GJD3, COL4A1, VCL,
CAVIN1, B4GALT1, ETS1, C5orf46, FLNB, MMP2, ITGA5, IGF2R, RP11-3L10.2, REXO1L11P, EFNA2, PLXND1, ABCD1, IRS1, ZNF469, AC009965.1, FKBP10, SEC61A1, C4BPAP2, LTBP4, SSXP10, GANAB, ACTN4, LGALS1, KLRF2,
MSN, TGFB1, NT5E, COL6A2, ICOS, COL5A1, INHBA, CDH24, BMP1, PXDN, SCRT2, ARHGAP33, SLC4A2, VANGL2, MAST2, FAM20C, LMCD1, TNFAIP2, RGS3, PALLD, DOT1L, ANXA1, TUBB, CALU, TIPARP,
AKT1, NIBAN2, MRC2, MAZ, PRKCSH, ERAP2, IL32, PTGER2, RP11-242D8.2, IL24, IL6, ARFGAP1, RAI1, RP11-548K12.2, PPP1R18, LASP1, PLK2, GBP1, PTPRS, GALNT10, P4HB, ERAP1, ADAM9, TRIM28, KRT43P,
SEMA3F, EEF2, TGFBI, MYO1A, TRIO, P4HA2, PLXNA1, IQGAP1, CTB-60B18.22, IL11, CSPG4P10, SERPINE1, APCDD1L, CD151, GOLGA2P7, NID1, SHC1, S100A16, CTB-60B18.15, MYO9B, RGMB, ITGAV, CHD3, CDK3, JPH2,
CALR, BCL9L, CDC42EP3, RP11-93O17.1, LAMA5, WASH5P, ERRFI1, ETV3L, CNOT12, GPC4, MLPH, ASXL1, CTNND1, ADAMTS7, ZYX, NFE2L3, TAGLN2, GLIPR1, LTBP3, LDB1, RASSF3, EEF1A1P20, PLP2, MYLK, DDX39B,
FURIN, TGFB2, MFGE8, RP11-81H14.3, LAMB2, FOXL1, SMTN, DCHS1, FRMD6, PLOD2, SPEG, CHPF2, EIF4G1, HLA-B, GMIP, TUBB2B, MAGED4B, HLA-A, IGSF3, ZMIZ1, LENG8, CELSR1, NDOR1, DDX17, ELF4,
RIC1, PTPRJ, ERGIC1, IGFL3, GCN1, ISY1-RAB43, SEC24D, GFRA1, NT5DC2, PAPPA, TGFBR2, VIM, LAMA4, RAVER1, SBNO2, CAV1, SFRP4, CPSF1, DUSP5P1, CEMIP, RPS2P5, LRP10, PLOD1, TSLP, KLHL17
